MP:0008026 abnormal brain white matter morphology
Mus musculus, Enrichr library MGI Mammalian Phenotype 2017

Set type: genes associated with a phenotype

Genes (31):
- Arsa (arylsulfatase A)
- Aspa (aspartoacylase)
- Atcay (ATCAY kinesin light chain interacting caytaxin)
- Atrn (attractin)
- Cers2 (ceramide synthase 2)
- Csf1r (colony stimulating factor 1 receptor)
- Eif2b5 (eukaryotic translation initiation factor 2B, subunit 5 epsilon)
- Galc (galactosylceramidase)
- Gfap (glial fibrillary acidic protein)
- Gjc2 (gap junction protein, gamma 2)
- Hsf1 (heat shock factor 1)
- Hspa5 (heat shock protein family A (Hsp70) member 5)
- Itsn1 (intersectin 1 (SH3 domain protein 1A))
- Kcnn2 (potassium intermediate/small conductance calcium-activated channel, subfamily N, member 2)
- Klc1 (kinesin light chain 1)
- Map3k12 (mitogen-activated protein kinase kinase kinase 12)
- Mlc1 (megalencephalic leukoencephalopathy with subcortical cysts 1 homolog (human))
- Pex2 (peroxisomal biogenesis factor 2)
- Pfdn1 (prefoldin 1)
- Pla2g6 (phospholipase A2, group VI)
- Plp1 (proteolipid protein (myelin) 1)
- Mbp (myelin basic protein)
- Prnp (prion protein)
- Ptpn9 (protein tyrosine phosphatase, non-receptor type 9)
- Pura (purine rich element binding protein A)
- Qki (quaking, KH domain containing RNA binding)
- Shank3 (SH3 and multiple ankyrin repeat domains 3)
- Srgap3 (SLIT-ROBO Rho GTPase activating protein 3)
- Tor1a (torsin family 1, member A (torsin A))
- Wnt1 (WNT family member 1)
- Zdhhc17 (zinc finger, DHHC domain containing 17)
